Organism: Xenopus tropicalis
Source: Gene Ontology annotations
Aspect: cellular component
Evidence codes: IBA biological aspect of ancestor; IEA electronic annotation

Genes annotated directly: part of, IEA; IBA (8):
dync1i1 dync1i2 dync1li1 dync1li2 dync2i1 dync2li1 dynlrb1 dynlrb2

Genes annotated directly: part of, IBA (8):
- dynlt2b
- dynlt1
- dynll2
- dync2i2
- dynll1
- dynlt4
- LOC100498184 (tctex1 domain-containing protein 1)
- dynlt5

GO term: cytoplasmic dynein complex
Any dynein complex with a homodimeric dynein heavy chain core that catalyzes movement along a microtubule. Cytoplasmic dynein complexes participate in many cytoplasmic transport activities in eukaryotes, such as mRNA localization, intermediate filament transport, nuclear envelope breakdown, apoptosis, transport of centrosomal proteins, mitotic spindle assembly, virus transport, kinetochore functions, and movement of signaling and spindle checkpoint proteins. Some complexes participate in intraflagellar transport. Subunits associated with the dynein heavy chain mediate association between dynein heavy chain and cargoes, and may include light chains and light intermediate chains.
Identifier: GO:0005868
Parent terms: is a dynein complex
